# TLX3 (T cell leukemia homeobox 3)

Organism: Homo sapiens
Source: ChEA3 tissue library, skin
Content: genes co-expressed with the factor in samples of this tissue

Co-expressed genes (300):
TMEM132E, NKX2-2, RP11-93O17.1, GPR6, REXO1L8P, SCGN, GM2AP1, AF228730.13, AKAIN1, POU4F3, VN1R34P, INSM1, RP11-272P10.3, IGLCOR22-2, RCC2P5, CDK5R2, CTD-3187F8.12, NSG2, RCC2P3, MTATP6P20, CD5L, GRAMD4P1, TRBV24OR9-2, HPCA, DUSP5P2,
RXFP3, GEMIN8P3, RP11-478B11.2, TRBV25OR9-2, RP11-49P4.7, USH1C, FOXN4, KRT20, DNTT, TP73, NEFM, KRTAP10-13P, SPIC, PCP4, LHX3, TMEM74, UNCX, ENTPD8, RP11-546B8.6, RP11-667M19.5, RPL5P16, GBX1, NHLH1, TSNAX-DISC1, GFI1,
ECEL1, MTCL3, UBE2MP1, GCNT1P2, MTND3P10, MYT1, NEFL, C10orf120, GUSBP8, CTC-490E21.12, SHISA8, YBX2P1, RP11-147B8.1, RP11-352B15.5, LACTBL1, ACTL6B, KAAG1, NTMT2, HMX1, SYN2, TSSK1A, XKR7, CTD-2012B7.1, KCNC1, FMO8P,
ADAM11, KCNQ4, SLC6A3, CBFA2T3, RP11-463C8.4, KCNH6, RP11-112J1.3, EEF1A2, ATOH1, CTC-447K7.1, CICP5, RIMBP2, CHGA, CRYBA2, CIMIP2C, CPLX1, PARP1, GRIN3A, MAPK8IP2, MGAT3, ELAVL4, RP11-289I10.2, KCNJ4, GOLGA8UP, AVIL,
MYO15A, USH2A, KCNK13, NLRP9P1, RP11-514O12.4, TMEM179, CLEC18C, ESRRG, UTS2R, PRPH, DISP3, BRD9P2, BARHL1, ATP2B2, RCC2P6, CHCHD2P9, PAX2, NRXN1, ASCL1, CKB, SEZ6L, DTX1, ADRA2C, DCX, HEPACAM2,
MLNR, NEUROD6, RPSAP48, BRSK2, CHRM4, ZSWIM5P1, RHOXF1P1, MNX1, CTC-457E21.4, ENO2, CDX2, SEZ6, KCNH2, CSH1, AMOT, PPIAP31, CCK, RP5-875O13.7, SPDYC, CHRNB2, KIF19, GRIN1, SULT4A1, IQSEC3, PRDM13,
GFRA2, E2F6P4, BARHL2, RHOXF1P3, SLIT1, CNIH2, LBX1, OR7E90P, PRAMEF8, BCOR, GON4L, AL021546.6, RP11-214K3.5, DCANP1, MANEAL, RP11-701H24.9, RADIL, HES6, HOXD13, RP5-837I24.1, GADD45G, RP6-24A23.6, PDXP, CELF3, IRS4,
CELSR3, GNAO1, VWA5B2, PRAMEF4, RBBP4, SMTNL2, POU4F1, DIS3L2P1, LGMNP1, RPA2, SYT13, RP4-669B10.6, RP11-216M21.8, RP11-345F18.1, C19orf81, RPS2, CHST8, BSN, RP11-38O23.4, GDI1, CRYGD, SMARCB1, DACH1, AC007192.4, CACNA1B,
CHRNA3, MTMR8, HOXB9, SPPL2B, GPR156, ALKAL1, SLAIN1, OR5K2, GATA4, TMEM151A, SPINK2, UBE2SP2, RP13-122B23.9, CADM1, RTN4RL2, CSPG5, DMRTB1, PLPPR1, SLC4A1, RADX, COL9A2, ESX1, ZSWIM5, AC016700.4, PFN1P1,
ONECUT2, GPRIN1, RP11-432M8.12, CACNG5, H3P16, MCM6, RPRM, SPSB4, NKX2-5, CACNA2D2, USP1, SMC1A, CCNL1, UPF1, PKDREJ, ANKRD26P3, HDAC1, CARMIL2, ABCA3, ADORA1, MAGED4, CDC25A, PODXL2, KCNH3, NKX1-1,
FAM171A2, MTCYBP21, HEY1, MAFA, ZCCHC12, HRH3, C2orf72, ISLR2, RP11-530N7.2, PRR35, RP11-467L19.11, KMT5AP1, BCORL1, PRAMEF5, IGSF21, MBD3L2, RHBDL3, CBX3P9, ANK1, VDAC1P8, NUP133, FOXP4, P2RX2, GALNT13, ATP6V0E2,
HID1, NOTUM, PRAMEF15, ADRA2B, UBA1, KIRREL2, DHFR, SHISA7, HPCAL4, SPATC1, ASB12, TRIM43B, MCM2, ISYNA1, DLK1, PHB1P13, FEM1A, PPP1R8, PDX1, PYCR2, HLA-W, NDUFV3, NOP56, NEUROG2, PNMA8A
